Gene set: datp metabolic process
Species: Homo sapiens
Database: Harmonizome dataset GO Biological Process Annotations 2015
Description: The chemical reactions and pathways involving dATP, deoxyadenosine triphosphate (2'-deoxyadenosine 5'-triphosphate). (Gene Ontology, GO_0046060)
Link: http://amigo.geneontology.org/amigo/term/GO:0046060
Set type: biological process

Genes (7):
- ADA (adenosine deaminase)
- ADK (adenosine kinase)
- AK2 (adenylate kinase 2)
- GUK1 (guanylate kinase 1)
- NUDT1 (nudix hydrolase 1)
- OGA (O-GlcNAcase)
- SAMHD1 (SAM and HD domain containing deoxynucleoside triphosphate triphosphohydrolase 1)
